regulation of transmission of nerve impulse
Mus musculus, Gene Ontology annotations

Any process that modulates the frequency, rate or extent of transmission of a nerve impulse, the sequential electrochemical polarization and depolarization that travels across the membrane of a neuron in response to stimulation.

Identifier: GO:0051969
Synonyms: regulation of conduction of nerve impulse
Parent terms: is a regulation of cell communication; is a regulation of nervous system process
Regulates: regulates transmission of nerve impulse
Child terms with annotated genes: negative regulation of transmission of nerve impulse (11); positive regulation of transmission of nerve impulse (11); regulation of neuronal action potential (18)
Aspect: biological process
Evidence codes: IEA electronic annotation; ISO sequence orthology

Genes annotated directly (4):
- Agt (angiotensinogen): involved in, ISO
- Ghrl (ghrelin): involved in, ISO
- Ghsr (growth hormone secretagogue receptor): involved in, ISO; IEA
- Tymp (thymidine phosphorylase): involved in, ISO

Further genes annotated to more specific terms (28):
- Avp (arginine vasopressin)
- Avpr1a (arginine vasopressin receptor 1A)
- Cartpt (CART prepropeptide)
- Chrna5 (cholinergic receptor, nicotinic, alpha polypeptide 5)
- Chrnb4 (cholinergic receptor, nicotinic, beta polypeptide 4)
- Cntnap2 (contactin associated protein-like 2)
- Fgf12 (fibroblast growth factor 12)
- Fmr1 (fragile X messenger ribonucleoprotein 1)
- Gba1 (glucosylceramidase beta 1)
- Glra1 (glycine receptor, alpha 1 subunit)
- Gpr35 (G protein-coupled receptor 35)
- Grp (gastrin releasing peptide)
- Hcrt (hypocretin)
- Ifng (interferon gamma)
- Il6 (interleukin 6)
- Itga2 (integrin alpha 2)
- Kcnc4 (potassium voltage gated channel, Shaw-related subfamily, member 4)
- Mtnr1b (melatonin receptor 1B)
- Nalcn (sodium leak channel, non-selective)
- Nalf1 (NALCN channel auxiliary factor 1)
- Npy2r (neuropeptide Y receptor Y2)
- Pawr (pro-apoptotic WT1 regulator)
- Pyy (peptide YY)
- Rapgef4 (Rap guanine nucleotide exchange factor (GEF) 4)
- Tnr (tenascin R)
- Trpa1 (transient receptor potential cation channel, subfamily A, member 1)
- Unc79 (unc-79 homolog)
- Unc80 (unc-80, NALCN activator)
